Organism: Sus scrofa
Source: Gene Ontology annotations
Aspect: biological process
Evidence codes: IEA electronic annotation

Genes annotated directly (1):
- SPG7 (SPG7 matrix AAA peptidase subunit, paraplegin): involved in, IEA

Further genes annotated to more specific terms (6):
ATF2 BLOC1S2 BNIP3 RHOT2 STPG1 VDAC2

GO term: mitochondrial outer membrane permeabilization involved in programmed cell death
The process by which the mitochondrial outer membrane becomes permeable to the passing of proteins and other molecules from the intermembrane space to the cytosol as part of a programmed cell death process.
Identifier: GO:1902686
Synonyms: mitochondrial outer membrane permeabilization during programmed cell death; mitochondrion outer membrane permeabilization involved in programmed cell death; positive regulation of mitochondrial membrane permeability involved in PCD; positive regulation of mitochondrial membrane permeability involved in programmed cell death; positive regulation of transport across mitochondrial membrane involved in PCD; positive regulation of transport across mitochondrial membrane involved in programmed cell death
Parent terms: is a positive regulation of mitochondrial membrane permeability; part of programmed cell death
Child terms with annotated genes: positive regulation of mitochondrial membrane permeability involved in apoptotic process (6)
